centriole elongation
Mus musculus, Gene Ontology annotations

The centrosome organization process by which a centriole increases in length as part of the process of replication.

Identifier: GO:0061511
Parent terms: is a cell cycle process; part of centriole replication
Aspect: biological process
Evidence codes: IBA biological aspect of ancestor; IDA direct assay; IEA electronic annotation; ISO sequence orthology; ISS sequence or structural similarity

Genes annotated directly (4):
- C2cd3 (C2 calcium-dependent domain containing 3): involved in, IDA PMID:24997988; IBA; IEA; ISO
- Cpap (centrosome assembly and centriole elongation protein): involved in, ISS; IBA; IEA; ISO
- Poc5 (POC5 centriolar protein): involved in, ISS; IEA; ISO
- Wdr90 (WD repeat domain 90): involved in, ISS; ISO
